Organism: Homo sapiens
Source: Human Phenotype Ontology gene annotations

Genes with this phenotype in their diseases (19):
- ADAT3 (adenosine deaminase tRNA specific 3): Intellectual disability-strabismus syndrome (ORPHA:363528, occasional)
- ALDH18A1 (aldehyde dehydrogenase 18 family member A1): ALDH18A1-related de Barsy syndrome (OMIM:219150)
- CAV1 (caveolin 1): partial lipodystrophy, congenital cataracts, and neurodegeneration syndrome (OMIM:606721, 1/2)
- CEP55 (centrosomal protein 55): multinucleated neurons-anhydramnios-renal dysplasia-cerebellar hypoplasia-hydranencephaly syndrome (OMIM:236500)
- CLCN3 (Cl-/H+ antiporter 3): neurodevelopmental disorder with hypotonia and brain abnormalities (OMIM:619512, 1/9)
- COL3A1 (collagen type III alpha 1 chain): autosomal dominant Ehlers-Danlos syndrome, vascular type (OMIM:130050); polymicrogyria with or without vascular-type Ehlers-Danlos syndrome (OMIM:618343)
- FBN1 (fibrillin 1): progeroid and marfanoid aspect-lipodystrophy syndrome (OMIM:616914, 1/1)
- FOCAD (focadhesin): liver disease, severe congenital (OMIM:619991, 2/14)
- HNRNPH1 (heterogeneous nuclear ribonucleoprotein H1): neurodevelopmental disorder with craniofacial dysmorphism and skeletal defects (OMIM:620083, 1/1)
- HRAS (HRas proto-oncogene, GTPase): large congenital melanocytic nevus (OMIM:137550)
- LMNA (lamin A/C): Autosomal semi-dominant severe lipodystrophic laminopathy (ORPHA:280365, very frequent); Hutchinson-Gilford progeria syndrome (ORPHA:740, frequent); mandibuloacral dysplasia with type A lipodystrophy (OMIM:248370)
- MTX2 (metaxin 2): mandibuloacral dysplasia progeroid syndrome (OMIM:619127, 1/7)
- NRAS (NRAS proto-oncogene, GTPase): large congenital melanocytic nevus (OMIM:137550)
- POLR3A (RNA polymerase III subunit A): Wiedemann-Rautenstrauch syndrome (OMIM:264090)
- PYCR1 (pyrroline-5-carboxylate reductase 1): autosomal recessive cutis laxa type 2B (OMIM:612940, 4/4); PYCR1-related de Barsy syndrome (OMIM:614438, 1/1)
- RECQL (RecQ like helicase): RECON progeroid syndrome (OMIM:620370, 3/3)
- SMARCA2 (SWI/SNF related BAF chromatin remodeling complex subunit ATPase 2): blepharophimosis-impaired intellectual development syndrome (OMIM:619293, 4/14)
- WDR73 (WD repeat domain 73): Galloway-Mowat syndrome 1 (OMIM:251300)
- ZMPSTE24 (zinc metallopeptidase STE24): mandibuloacral dysplasia with type B lipodystrophy (OMIM:608612, 1/1); restrictive dermopathy 1 (OMIM:275210); Hutchinson-Gilford progeria syndrome (ORPHA:740, frequent)

Phenotype: Narrow nasal ridge
Decreased width of the nasal ridge.
Identifier: HP:0000418
Synonyms: Decreased width of dorsum of nose; Decreased width of nasal dorsum; Decreased width of nasal ridge; Narrow dorsum of nose; Narrow nasal dorsum; Pinched nose
Parent terms: is a Abnormal nasal dorsum morphology
